Organism: Homo sapiens
Source: Human Phenotype Ontology gene annotations

Genes with this phenotype in their diseases (3):
- LHX4 (LIM homeobox 4): short stature-pituitary and cerebellar defects-small sella turcica syndrome (OMIM:262700)
- ESR1 (estrogen receptor 1): Estrogen resistance syndrome (ORPHA:785, very frequent)
- STAT5B (signal transducer and activator of transcription 5B): Laron syndrome with immunodeficiency (ORPHA:220465, frequent)

Phenotype: Marked delay in bone age
Identifier: HP:0003799
Synonyms: Marked retardation in skeletal maturation; Markedly retarded bone age
Parent terms: is a Delayed skeletal maturation
